# fused metacarpal bones

Organism: Mus musculus
Source: Mouse Genome Informatics, Mammalian Phenotype annotations of single-gene genotypes

improper union of one or more of the five bones of the forepaws/hands that articulate proximally with the carpal bones and distally with the phalanges

Genes whose perturbation gives this phenotype (6):
- Sall1 (spalt like transcription factor 1): Sall1<tm1Mrau>/Sall1<tm1Mrau> PMID:12915476
- Fmn1 (formin 1): Fmn1<ld-TgHD>/Fmn1<ld-TgHD> PMID:2997621
- Hotair (HOX transcript antisense RNA (non-protein coding)): Hotair<tm1.1Hyc>/Hotair<tm1.1Hyc> PMID:24075995
- Zic2 (zinc finger protein of the cerebellum 2): Zic2<tm1Jaru>/Zic2<tm1Jaru> PMID:10677508
- Lrp4 (low density lipoprotein receptor-related protein 4): Lrp4<mitt>/Lrp4<mitt> PMID:17119023; Lrp4<mte>/Lrp4<mte> PMID:17119023
- Grem1 (gremlin 1, DAN family BMP antagonist): Grem1<tm1Azun>/Grem1<tm1Azun> PMID:15201225

Identifier: MP:0004639
Synonyms: fusion of metacarpal bones; metacarpal bone fusion
Parent terms: is a abnormal metacarpal bone morphology
